Organism: Homo sapiens
Source: miEAA, NPInter mature

microRNAs (66):
hsa-miR-1-3p, hsa-miR-103a-2-5p, hsa-miR-1178-3p, hsa-miR-1236-3p, hsa-miR-124-3p, hsa-miR-1252-5p, hsa-miR-1256, hsa-miR-1261, hsa-miR-1265, hsa-miR-1283, hsa-miR-1294, hsa-miR-1297, hsa-miR-1299, hsa-miR-1305, hsa-miR-135b-3p, hsa-miR-138-1-3p, hsa-miR-148a-3p, hsa-miR-15a-3p, hsa-miR-185-3p, hsa-miR-190a-5p, hsa-miR-206, hsa-miR-2117, hsa-miR-216b-5p, hsa-miR-22-3p, hsa-miR-26a-2-3p,
hsa-miR-26b-3p, hsa-miR-2861, hsa-miR-299-3p, hsa-miR-29b-1-5p, hsa-miR-29b-2-5p, hsa-miR-3064-3p, hsa-miR-3116, hsa-miR-3140-3p, hsa-miR-3147, hsa-miR-3166, hsa-miR-3182, hsa-miR-324-3p, hsa-miR-330-3p, hsa-miR-331-3p, hsa-miR-425-3p, hsa-miR-4259, hsa-miR-4271, hsa-miR-4279, hsa-miR-4283, hsa-miR-485-3p, hsa-miR-493-3p, hsa-miR-498-5p, hsa-miR-501-3p, hsa-miR-506-3p, hsa-miR-514a-3p,
hsa-miR-514b-3p, hsa-miR-518c-3p, hsa-miR-520d-3p, hsa-miR-524-3p, hsa-miR-542-3p, hsa-miR-555, hsa-miR-613, hsa-miR-629-3p, hsa-miR-659-3p, hsa-miR-668-3p, hsa-miR-6884-5p, hsa-miR-760, hsa-miR-875-3p, hsa-miR-92a-1-5p, hsa-miR-934, hsa-miR-942-5p

microRNA set: RRBP1
